ribosomal large subunit assembly
Drosophila melanogaster, Gene Ontology annotations

The aggregation, arrangement and bonding together of constituent RNAs and proteins to form the large ribosomal subunit.

Identifier: GO:0000027
Parent terms: is a protein-RNA complex assembly; part of ribosome assembly; part of ribosomal large subunit biogenesis
Child terms with annotated genes: assembly of large subunit precursor of preribosome (1); mitochondrial large ribosomal subunit assembly (15)
Aspect: biological process
Evidence codes: IBA biological aspect of ancestor; IEA electronic annotation; ISS sequence or structural similarity

Genes annotated directly (7):
- CG13185 (uncharacterized protein): involved in, IEA; IBA
- RpL5 (Ribosomal protein L5): involved in, ISS; IBA
- CG11583 (uncharacterized protein): involved in, IBA
- Non3 (Novel nucleolar protein 3): involved in, IEA
- Mrm2 (Mitochondrial rRNA methyltransferase 2): involved in, IBA
- CG1785 (uncharacterized protein): involved in, ISS; IBA
- RpLP0-like (Ribosomal protein LP0-like): involved in, IEA

Further genes annotated to more specific terms (15):
CG10628, CG13390, CG14100, CG15390, CG17141, CG3862, CG5116, CG9166, Dbp21E2, eIF6, l(2)10685, mEFTu1, mTerf3, ND-ACP, Nsun2
